Set: DG(14:0/18:4(6Z,9Z,12Z,15Z)/0:0)
Species: Homo sapiens
Database: Harmonizome dataset HMDB Metabolites of Enzymes
Link: http://www.hmdb.ca/metabolites/HMDB07019
Set type: metabolite
Association: protein-metabolite associations by manual literature curation
Measurement: association by literature curation

Genes (120):
AGK AKAP13 ARAF ARHGAP29 ARHGAP45 ARHGEF2 ARHGEF28 AWAT1 AWAT2 BRAF CDC42BPA CDC42BPB CDC42BPG CDIPT CDS1 CDS2 CEL CHN1 CHN2 CHPT1 CIT DAGLA DAGLB DEF8 DGAT1
DGAT2 DGAT2L6 DGKA DGKB DGKD DGKE DGKG DGKH DGKI DGKK DGKQ DGKZ GAL3ST1 GMIP KSR1 KSR2 LIPC LIPE LIPF LIPG LPL MOGAT1 MOGAT2 MOGAT3 MYO9A
MYO9B PCYT1A PDZD8 PGS1 PITPNM1 PLCB1 PLCB2 PLCB3 PLCB4 PLCD1 PLCD3 PLCD4 PLCE1 PLCG1 PLCG2 PLCH1 PLCH2 PLCZ1 PLEKHM1 PLEKHM1P1 PLEKHM3 PLPP1 PLPP2 PLPP3 PNLIP
PNLIPRP1 PNLIPRP2 PNLIPRP3 PNPLA2 PNPLA3 PNPLA4 PRKCA PRKCB PRKCD PRKCE PRKCG PRKCH PRKCI PRKCQ PRKCZ PRKD1 PRKD2 PRKD3 RACGAP1 RAF1 RAPGEF2 RASGRP1 RASGRP2 RASGRP3 RASGRP4
RASSF1 RASSF5 ROCK1 ROCK2 SGMS1 SGMS2 SNTG1 STAC STAC2 STAC3 TNS2 TRPC3 TRPC6 TRPC7 UNC13A UNC13B UNC13C VAV1 VAV2 VAV3
